nephrocalcinosis
Homo sapiens, GenCC gene-disease validity submissions

Identifier: MONDO:0001567

Genes (1):
- PKHD1 (PKHD1 ciliary IPT domain containing fibrocystin/polyductin): strong (autosomal dominant, PanelApp Australia) PMID:39190485; strong (autosomal recessive, PanelApp Australia) PMID:21945273 PMID:28375157
